indapamide
Homo sapiens, DrugCentral

Targets (13):
- CA14 (carbonic anhydrase 14): pKi 5.31; enzyme
- CA7 (carbonic anhydrase 7): pKi 9.64; enzyme
- CA13 (carbonic anhydrase 13): pKd 7; enzyme
- CA12 (carbonic anhydrase 12): pKi 8; enzyme
- KCNQ1 (potassium voltage-gated channel subfamily Q member 1): ion channel
- CA4 (carbonic anhydrase 4): pKi 6.67; enzyme
- CA2 (carbonic anhydrase 2): pKd 6.7; enzyme
- CA9 (carbonic anhydrase 9): pKi 7.44; enzyme
- CA5B (carbonic anhydrase 5B): pKi 6.56; enzyme
- CA6 (carbonic anhydrase 6): pKd 6.6; enzyme
- CA5A (carbonic anhydrase 5A): pKi 6.05; enzyme
- CA1 (carbonic anhydrase 1): pKd 5; enzyme
- SLC12A3 (solute carrier family 12 member 3): inhibitor; mechanism of action; pA2 7.54; transporter
